Phenotype: paralysis response to ethanol resistant
Species: Caenorhabditis elegans
Database: WormBase phenotype annotations
Description: Animals in the presence of ethanol continue to respond to touch under conditions when control worms have stopped responding to stimuli.
Identifier: WBPhenotype:0001613
Parent terms: is a ethanol resistant

Genes whose perturbation gives this phenotype (1):
- unc-18 (Acetylcholine regulator unc-18): (allele) WBPaper00032271
